# INPP4B

Organism: Homo sapiens
Source: miEAA, miRTarBase mature

microRNAs (3):
hsa-miR-181a-5p, hsa-miR-222-3p, hsa-miR-765
